MPT_DECREASED_TUMOR_INCIDENCE
Mus musculus, MSigDB 2026.2.Mm, tumour phenotype ontology

less than the expected number of neoplasms in a specific population in a given time period

Exact source: MP:0002052

Members (138):
Ptger2 Chd1l Mmp19 Trap1 Zfp280c Mir301 Trp53 Adam15 Esam Lrig2 Dlat Strap Ier3 Kdm4c Ccl2 Mmp11 Fxyd5 Ripk2 Cyp2c23 Gata6os Neu3 Spn Cimap2 Dancr Mpg
Agtr2 Eif2s2 Espl1 Cdkn1a Tnik Tnfaip8l3 Foxn1 Muc4 Rnf128 Terc Mki67 Prdx1 Rprm Ct55 Cd151 Cd34 Il12b Zfp871 Cat Sell Zfp746 Ptger1 Hras Ephx1 Hipk1
Myc Il10 Hcst Cyp2e1 Kras Cdkn1b Krt10 Cd47 Myd88 Camk2g Aggf1 Spp1 Tnfrsf1a Pik3ca Retnlb Il6ra Arl6ip5 Serpinb9b Cdiptos Lypd3 Klk6 Igf2bp2 Afp Plce1 a
Brca2 Dnajc27 Ahrr Usp4 Rragc Nop53 Dek Skil H2-Ob Mif Pgr Ptgs2 Tnf Apc Pla2g4a Pgc Cops6 Fzr1 Ggta1 Met Tlr2 Ncapd2 Tert Cdkn2a Lonp1
Fgf22 Cda Endov Trem1 Mtdh Itgb1 Cd96 Mir21a Ralgds Tspan3 Tlr4 Mapkapk2 Cebpb Ifng Mmp9 Mgat3 Cyp1b1 Loxl2 Trim27 Pak1 Bub1 Cacfd1 Il6 Tiam1 Ar
Il1r1 Il23a Stk11 Ighg2c Psme3 Stag1 Ccng1 Ptger4 Cyp1a2 Pold4 Ptp4a3 Pvr Ptprj
